Organism: Homo sapiens
Source: miEAA, NPInter mature

microRNAs (52):
hsa-miR-548f-3p, hsa-miR-519b-3p, hsa-miR-1184, hsa-miR-605-5p, hsa-miR-520h, hsa-miR-7-2-3p, hsa-miR-520f-3p, hsa-miR-302d-3p, hsa-miR-548e-3p, hsa-miR-302b-3p, hsa-miR-186-3p, hsa-miR-452-3p, hsa-miR-505-3p, hsa-miR-374a-3p, hsa-miR-520b-3p, hsa-miR-373-3p, hsa-miR-18b-3p, hsa-miR-520d-3p, hsa-miR-93-3p, hsa-miR-519c-3p, hsa-miR-203a-3p, hsa-miR-548x-3p, hsa-miR-520c-3p, hsa-miR-519a-3p, hsa-miR-7-1-3p,
hsa-miR-520e-3p, hsa-miR-20b-3p, hsa-miR-337-3p, hsa-miR-302a-3p, hsa-miR-520a-3p, hsa-miR-302c-3p, hsa-miR-495-3p, hsa-miR-372-3p, hsa-miR-520g-3p, hsa-miR-526b-3p, hsa-miR-382-3p, hsa-miR-519d-3p, hsa-miR-4252, hsa-miR-424-3p, hsa-miR-20a-3p, hsa-miR-106a-3p, hsa-miR-106b-3p, hsa-miR-181a-2-3p, hsa-miR-548g-3p, hsa-miR-17-3p, hsa-miR-3065-3p, hsa-miR-548a-3p, hsa-miR-374b-3p, hsa-miR-621, hsa-miR-302e,
hsa-miR-22-3p, hsa-miR-548d-3p

microRNA set: ARL4A
